ZNF302 (zinc finger protein 302)
Homo sapiens, ChEA3 tissue library, heart

Content: genes co-expressed with the factor in samples of this tissue

Co-expressed genes (300):
FAM217B, SUB1, COA5, PSMC6, HSF2, UFL1, ARL5A, TOMM70, NADK2, RCHY1, LAMTOR3, UBE2D3, PAIP1, ZCCHC10, FMR1, DUS4L, VPS35, COG5, FBXO11, BKGD, SMIM19, ARL14EP, CRIPT, SCCPDH, LZIC,
DNAJC21, SKA2, LYPLA1, MED7, VAPA, PPP2CA, BBIP1, CYP2R1, TTF1, UBL3, SMAP1, SLC25A40, ANKRD46, CLPX, PRKAR2A, RAB12, ZNF542P, EPM2AIP1, C2orf68, TMEM106B, PJA2, OXR1, QRSL1, KBTBD3, HDIP1,
KBTBD7, RAB11A, GGPS1, PMPCB, GTPBP8, RCOR3, ATAD1, DNAJC18, YIPF6, LRRCC1, MEAF6, PCMTD2, CNOT7, SAP30L, NAA30, CBR4, PPP2R5C, EID1, SMIM13, TMEM126B, ERGIC2, LYRM2, MRPL50, PAX6, SNRNP48,
ZFAND6, GCFC2, TMEM220, XPA, TRMT1L, MMUT, IER3IP1, MFF, RTRAF, GRSF1, ZNF271P, APPL1, FASTKD2, ING3, RWDD4, TMEM50B, LANCL1, ACOT13, ARMC1, MXI1, DZIP3, UBQLN2, GNPAT, SKP1, SCO1,
KMT5B, BCL11A, RNF146, STXBP6, GPBP1, RPF1, CXADR, CEP70, RBM18, SUZ12, RP11-382A20.3, CEP57, ZC2HC1A, RRP15, TIPRL, PPP1R3D, WASL, NECAB1, PEX13, NDFIP1, SCYL3, TIGD7, SLC30A9, NDFIP2, RAD1,
ACTR6, KLHDC2, TPMT, ABCD3, PHF10, RPAP3, FBXO21, TRMT10C, LRRC28, SAV1, DORIP1, PIGP, TCAIM, ZNF432, ANKMY2, SETDB2, EBAG9, HACD1, FKBP3, COMMD10, CLK4, ABHD13, PCCA, PPP2R5E, CAPN7,
NDUFB5, PPIG, SNRNP27, HPF1, LEPROTL1, FAM76A, ATG12, ANAPC10, CASD1, PPP1CB, SEPSECS, ATG4C, LRPPRC, LARP1B, RMDN1, ZRANB2, PNPLA8, MTMR9, TMEM170B, ELF2, TARS3, SLK, VPS36, AGL, C1D,
VPS54, KTN1, CCDC121, DEK, MEF2A, TOP2B, ISCA2, CMC1, MRPS30, PRELID3B, RBMS1, RAVER2, IMMP2L, USP46, TMEM242, ATG5, RBM7, ZNF12, HMGN3, CYB5A, PTER, BLOC1S5, KBTBD2, MRPS35, DCAF10,
MTARC2, TSN, CPNE3, MKRN2, CLDND1, LIN52, CAMTA1, CACUL1, MAP2K4, NEMF, NKAPD1, RLIG1, YAF2, SREK1IP1, SPRYD7, RWDD1, METTL5, ZNF181, IFTAP, HMGB1, HIKESHI, CRYZL1, ZCRB1, IMMP1L, FBXO45,
DCTN6, PPP2R5A, OPA1, RDX, MAP3K7, ACTR8, CCNI, TRMT13, NEDD1, FRG1, C11orf58, SWT1, MZT1, IVNS1ABP, ANP32E, ZNF226, ATP5PB, BIVM, GPALPP1, APOOL, PPP2R3C, RFK, PDIK1L, YME1L1, MGST2,
MRPL22, RSBN1, ELMOD2, CGGBP1, ZBED8L, B3GALNT1, RHOQ, BBX, CD47, ATE1, FASTKD1, MARCHF7, AP5M1, EMC2, GGNBP2, EIF2A, ZFYVE16, CHN1, CFAP418, MARCHF6, NDUFA5, ULK2, ERP44, MGST3, TSLIG3B,
HOMER1, TADA2A, SLC25A46, TPD52, DHX32, PPIL4, MORF4L1, AEBP2, VDAC2, FBXO3, ABHD18, SDHAF4, LYRM7, GUF1, BPNT1, AGGF1, MRPS27, ZDHHC17, UBE3A, RBAK, FGF9, CEBPZOS, DNAJC15, GM2A, PPP1CC
